Gene set: dusp26
Organism: Homo sapiens
Source: Harmonizome dataset GeneRIF Biological Term Annotations
Set type: biological term
Association: gene-biological term associations from literature-supported statements describing functions of genes
Measurement: association by literature curation
dual specificity phosphatase 26 (putative). This gene encodes a member of the tyrosine phosphatase family of proteins and exhibits dual specificity by dephosphorylating tyrosine as well as serine and threonine residues. This gene has been described as both a tumor suppressor and an oncogene depending on the cellular context. This protein may regulate neuronal proliferation and has been implicated in the progression of glioblastoma through its ability to dephosphorylate the p53 tumor suppressor. Alternative splicing results in multiple transcript variants. [provided by RefSeq, Feb 2015] (NCBI Entrez Gene Database, 78986)

Genes (5):
KIF3A, TP53, DUSP26, CDH2, MAPK14
